Compound: EPOETIN ALFA
Species: Homo sapiens
Database: DGIdb

Targets (33):
- AFP (alpha fetoprotein): NCI
- ANPEP (alanyl aminopeptidase, membrane): NCI
- BDNF (brain derived neurotrophic factor): NCI
- BIRC5 (baculoviral IAP repeat containing 5): NCI
- CA2 (carbonic anhydrase 2): NCI
- CCL4 (C-C motif chemokine ligand 4): NCI
- CDKN1A (cyclin dependent kinase inhibitor 1A): NCI
- CDKN1B (cyclin dependent kinase inhibitor 1B): NCI
- CISH (cytokine inducible SH2 containing protein): NCI
- EPOR (erythropoietin receptor): agonist; ChEMBL, GuideToPharmacology, TEND, TTD, TdgClinicalTrial
- FCGR3A (Fc gamma receptor IIIa): NCI
- FCGR3B (Fc gamma receptor IIIb): NCI
- FXN (frataxin): NCI
- GATA2 (GATA binding protein 2): NCI
- GSTT1 (glutathione S-transferase theta 1): NCI
- HFE (homeostatic iron regulator): PharmGKB
- HIF1A (hypoxia inducible factor 1 subunit alpha): NCI
- HRAS (HRas proto-oncogene, GTPase): NCI
- HSPA4 (heat shock protein family A (Hsp70) member 4): NCI
- IL1R1 (interleukin 1 receptor type 1): NCI
- IL3RA (interleukin 3 receptor subunit alpha): NCI
- ITGAL (integrin subunit alpha L): NCI
- LDLR (low density lipoprotein receptor): NCI
- MAPK14 (mitogen-activated protein kinase 14): NCI
- NFE2L2 (NFE2 like bZIP transcription factor 2): NCI
- NT5E (5'-nucleotidase ecto): NCI
- NTF3 (neurotrophin 3): NCI
- PLA2G7 (phospholipase A2 group VII): NCI
- PLAT (plasminogen activator, tissue type): NCI
- PTPRC (protein tyrosine phosphatase receptor type C): NCI
- STAT5B (signal transducer and activator of transcription 5B): NCI
- TH (tyrosine hydroxylase): NCI
- VAV1 (vav guanine nucleotide exchange factor 1): NCI
